Organism: Homo sapiens
Source: Gene Ontology annotations
Aspect: biological process
Evidence codes: IDA direct assay; IEA electronic annotation; IMP mutant phenotype

Genes annotated directly (7):
- PARP1 (poly(ADP-ribose) polymerase 1): involved in, IDA PMID:15674325; IDA PMID:19470756; IDA PMID:25043379; IDA (part of double-strand break repair) PMID:28190768; 1 more
- PARP10 (poly(ADP-ribose) polymerase family member 10): involved in, IDA PMID:15674325; IMP PMID:23473667; IEA
- PARP14 (poly(ADP-ribose) polymerase family member 14): involved in, IMP PMID:16061477; IEA
- PARP15 (poly(ADP-ribose) polymerase family member 15): involved in, IMP PMID:16061477; IMP PMID:25635049; IEA
- PARP2 (poly(ADP-ribose) polymerase 2): involved in, IDA PMID:25043379; IDA PMID:32939087
- TNKS (tankyrase): involved in, IDA PMID:16076287; IDA PMID:25043379; IMP (has input TERF1) PMID:25939383; IDA (has input TERF1) PMID:9822378; 1 more
- TNKS2 (tankyrase 2): involved in, IDA PMID:25043379; IEA

Shown not to apply (3):
- PARP9 (poly(ADP-ribose) polymerase family member 9): involved in, IMP PMID:16061477
- ZC3HAV1 (zinc finger CCCH-type containing, antiviral 1): involved in, IMP PMID:25635049
- PARP3 (poly(ADP-ribose) polymerase family member 3): involved in, IDA PMID:25043379

GO term: protein poly-ADP-ribosylation
The transfer of multiple ADP-ribose residues from NAD to a protein amino acid, forming a poly(ADP-ribose) chain.
Identifier: GO:0070212
Synonyms: addition of poly-ADP-ribose to protein; poly(ADP-ribose) addition to protein; protein amino acid poly-ADP-ribosylation; protein poly(ADP-ribose) synthesis
Parent terms: is a post-translational protein modification
